load
Homo sapiens, Harmonizome dataset GeneRIF Biological Term Annotations

Set type: biological term
Association: gene-biological term associations from literature-supported statements describing functions of genes
Measurement: association by literature curation

Genes (204):
ABCC4, ACE, ADAM10, ADIPOQ, ADORA2B, ADRB2, AGO1, AGO2, AGO3, AGTR1, AHSG, ALCAM, ALDH2, APOA1, APOA4, APOA5, APOBEC3F, APOBEC3G, APOC3, APOE, APP, AQP2, ARF1, ARF6, ATP5PF,
BBS7, BCHE, BMP2, BST2, CACNA1C, CALCA, CBS, CCL2, CCL3L1, CCL5, CCR2, CCR5, CCR7, CD14, CD209, CD247, CD4, CD81, CDKN1A, CDKN2A, CDT1, CETP, CFH, CHRNA4, CLDN16,
CLU, COMT, CR1, CRP, CTLA4, CXCL10, CXCL8, CXCR2, CXCR6, DAPK1, DDIT3, DNM2, DNMBP, DNMT3B, ECE1, EDN1, EGFR, FAS, FASLG, FCGR1A, FGF21, FGF23, FLT3, GAB2, GFAP,
GHRL, GJB2, GPRC5D, GPT, GSN, HCP5, HDAC2, HDAC3, HDAC4, HDAC5, HLA-A, HLA-B, HLA-C, HLA-DPA1, HLA-DQB1, HLA-G, HP, HSD17B2, HTT, IAPP, IDE, IDH1, IFNG, IFNGR1, IFNGR2,
IFNL3, IGF1, IGFBP1, IGFBP3, IL10, IL13, IL18, IL6, IL7, IL9, INS, IRF1, IRGM, ITGB1, JAK2, KCNQ1, KIR2DS4, KL, LDLR, LEP, LIPC, LMNA, LRP5, LRRTM3, LTBP1,
MAPT, MCM10, MCM6, MEFV, MIR122, MME, MMP2, MMP9, MT-ND5, MTHFR, MUC16, MX1, MYH1, NKRF, NLRP3, NOS3, NPM1, NPPB, NQO1, NRG1, NUCB2, P2RY2, PDCD1, PGR, PICALM,
PIN1, PINK1, PNPLA3, POLA1, PON2, PPARGC1A, PPT1, PRKN, PROC, PROS1, PSEN1, PSENEN, PYY, RETN, RHO, RIC3, RLN1, RNASE3, RTN4R, RYR1, SCN5A, SIGLEC1, SLC17A1, SLC2A9, SLC6A1,
SLC9A1, SLC9A6, SOAT1, SOD1, STH, TBC1D4, TERT, TFAM, TGFB1, TGFB3, THOP1, TIMP3, TLR2, TLR4, TLR9, TMEM59, TNF, TNFRSF10A, TNFRSF10B, TOMM40, TP53, TREM2, TRPC3, TTC8, VCP,
VEGFA, WNT3A, XIAP, XRCC5
